Gene set: HCC1599
Species: Homo sapiens
Database: Enrichr library ARCHS4 Cell-lines
Set type: genes most highly and specifically expressed in a cell line or tissue across uniformly processed public RNA-seq samples
Resource: http://amp.pharm.mssm.edu/archs4

Genes (2393):
A2ML1, A4GNT, AANAT, AARD, ABCA4, ABCC8, ABCD3, ABL2, ABLIM2, ABRACL, ABTB1, ACCSL, ACR, ACSL1, ACSS3, ACTBL2, ACTL10, ACTN2, ACTN4, ACTR2, ACVR1C, ACYP2, ADAM12, ADAM15, ADAM28,
ADAM8, ADAMTS10, ADAMTS13, ADAMTS9, ADAR, ADCY6, ADCYAP1, ADD2, ADGRF1, ADGRG1, ADGRL1, ADM2, ADORA1, ADRA2B, AFAP1, AFDN, AFTPH, AGAP1, AGL, AGO2, AGPAT2, AGT, AHCYP2, AHDC1, AHNAK,
AHR, AIF1L, AK4P4, AKAP1, AKR1E2, AKT2, AKT3, ALDH1A3, ALDH1L2, ALDH2, ALDH3B2, ALG1L6P, ALKAL1, ALKAL2, ALOX15, ALOX5, ALPL, ALS2CL, ALX4, AMD1P1, AMDHD1, AMH, AMIGO1, AMOT, AMOTL2,
AMY1B, ANK3, ANKRD20A10P, ANKRD20A7P, ANKRD27, ANKRD30BP3, ANKRD34B, ANKRD35, ANKRD36BP1, ANKRD6, ANKS1B, ANO3, ANP32E, ANTXRL, ANXA11, ANXA2R, ANXA4, AP1M2, AP2B1, APBA2, APCDD1, APH1A, APOBEC3B, APOL6, APPL1,
AQP2, AQP4, AQP5, ARAP2, ARF4P2, ARFGEF3, ARHGAP27, ARHGAP28, ARHGAP29, ARHGAP30, ARHGAP33, ARHGAP39, ARHGAP8, ARHGEF10L, ARHGEF17, ARHGEF2, ARHGEF34P, ARHGEF35, ARHGEF37, ARHGEF4, ARHGEF5, ARHGEF9, ARID1B, ARL4AP2, ARL4C,
ARL6IP1, ARL8A, ARL9, ARPC3P1, ARPIN, ARRDC1, ARRDC2, ART3, ASAP3, ASB12, ASCL5, ASH1L, ASPM, ASPNAT, ASPRV1, ASS1, ATAD2, ATG4D, ATL2, ATP10A, ATP13A4, ATP13A5, ATP1A1, ATP2B4, ATP2C2,
ATP4A, ATP5MC1P1, ATP5MC1P4, ATP5PBP5, ATP6V1B1, ATP6V1C2, ATP6V1E2, ATP8B1, ATR, AUTS2, AVPR1A, AWAT2, AZGP1, AZGP1P1, B3GALNT1, B3GALT4, B3GAT1, B3GNT2, B3GNT5, B4GALNT3, B4GALNT4, B4GALT5, BACE2, BACH2, BAHCC1,
BANF1P2, BARHL1, BARHL2, BARX1, BARX2, BBOX1, BCL11A, BCL2, BCL2L11, BCL9, BCL9L, BDH1, BECN2, BEND3P3, BEND7, BEX2, BGLAP, BICDL2, BIN2, BMF, BMP5, BMP6, BMP7, BMP8A, BMP8B,
BMS1P11, BNIP3P11, BNIP3P15, BNIP3P17, BNIP3P18, BNIP3P22, BNIP3P26, BNIP3P33, BNIP3P39, BNIPL, BOC, BRD3, BRSK2, BSPRY, BTC, BTG1, BTLA, C1orf116, C1QL1, C1QL2, C1QL4, C1QTNF5, C2CD4C, C2CD4D, CA15P1,
CA15P2, CA3, CA8, CABLES1, CABYR, CACFD1, CACNA1B, CACNA1D, CACNB3, CACNG1, CACNG4, CALB2, CALCA, CALCB, CALHM2, CALM2, CALML5, CAMK1D, CAMKK1, CAMSAP1, CAMSAP3, CAPN1, CAPNS1, CARD9, CASQ2,
CASZ1, CATSPER3, CATSPERQ, CBFA2T2, CBLC, CBR3, CBX2, CBX7, CCDC102B, CCDC146, CCDC149, CCDC154, CCDC166, CCDC185, CCDC188, CCDC3, CCDC85A, CCDC88C, CCDC89, CCER2, CCK, CCL2, CCL24, CCL25, CCL28,
CCNB3, CCNE1, CCNG2, CCNP, CCR3, CCSAP, CCSER2, CD101, CD14, CD164L2, CD207, CD24, CD244, CD24P4, CD2AP, CD44, CD79B, CD82, CD8A, CDC20, CDC20P1, CDC25B, CDC42BPG, CDC42EP1, CDC42EP4,
CDC50B, CDCP1, CDH1, CDH3, CDK20, CDKN2A, CDKN2B, CDKN2D, CDON, CDS1, CDSN, CDX2, CEACAMP5, CEBPA, CEBPB, CEBPD, CEBPG, CECR2, CELF5, CELSR2, CELSR3, CENPF, CENPVL1, CEP55, CEP68,
CEP70, CEP89, CERS1, CERS4, CES5AP1, CFAP100, CFAP157, CFAP47, CGN, CHADL, CHD5, CHD7, CHDH, CHI3L1, CHI3L2, CHIA, CHKA, CHMP1B, CHMP4C, CHODL, CHRM1, CHRM3, CHRNA10, CHST15, CHST4,
CHTOP, CIART, CICP13, CICP14, CICP19, CICP22, CICP24, CICP4, CICP5, CICP9, CILP, CITED4, CKMT1A, CKMT1B, CLCNKA, CLDN23, CLDN3, CLDN4, CLDN7, CLDN8, CLDN9, CLEC1A, CLEC4F, CLEC7A, CLPSL2,
CLSTN2, CLUHP10, CMTM2, CMTM7, CMTM8, CNGA1, CNKSR1, CNKSR2, CNKSR3, CNN3, CNNM1, CNNM4, CNTFR, CNTN4, CNTN5, CNTNAP2, CNTNAP3P1, COBL, COL20A1, COL23A1, COL4A3, COL4A4, COL6A2, COMMD2, CORO1A,
COX20P2, COX6B1P4, CPAMD8, CPLX3, CPO, CPQ, CPSF1P1, CPSF4L, CRABP1, CRABP2, CRACD, CRACDL, CRACR2B, CRAT, CRB2, CRB3, CREB3L4, CREBBP, CRHR1, CRISPLD2, CRYAB, CRYBB3, CSF1, CSF2RB, CSK,
CSPG4P10, CSPG4P11, CSRNP2, CT83, CTAGE15, CTAGE4, CTAGE8, CTBP2, CTBP2P7, CTHRC1, CTIF, CTRB1, CTRB2, CTSB, CTSO, CTXN1, CTXN2, CUEDC1, CWH43, CX3CL1, CXADR, CXADRP1, CXCL10, CXCL16, CXCL9,
CXCR4, CYB561, CYBRD1, CYCSP24, CYGB, CYP1A1, CYP1A2, CYP1B1, CYP26B1, CYP39A1, CYP4A22, CYP4F23P, CYP4X1, CYP4Z1, CYP7B1, CYRIA, CYS1, CYTH3, CYYR1, DACH1, DAPK1, DBNDD1, DBNDD2, DCAF12L2, DCD,
DCHS1, DCLK2, DCLK3, DCST1, DCST2, DCUN1D1, DDAH2, DDC, DDHD2, DDR1, DDX43, DEFB1, DENND10P1, DENND11, DENND1B, DENND1C, DENND2B, DEPTOR, DERL1, DESI2, DEUP1, DGAT2, DHDH, DIP2B, DISC1,
DKKL1, DLEC1, DLG1, DLG5, DLGAP1, DLL3, DLX1, DLX2, DLX3, DLX4, DLX5, DLX6, DMKN, DMRT1, DMRT2, DMRT3, DNAH10, DNAH10OS, DNAH11, DNAH12, DNAH5, DNASE2, DND1P1, DNER, DNM1P51,
DNMT3L, DOCK3, DOK5, DPP10, DPPA5, DPY19L3, DPYSL5, DRP2, DSC1, DSC2, DSCC1, DSG2, DSG3, DSP, DTNA, DTX1, DTX2, DTX2P1, DTX4, DUSP23, DUSP5P2, DUSP8, DUXAP8, DUXAP9, DYRK1B,
DYRK2, E2F2, EBF4, ECEL1, ECEL1P3, ECT2, EDC3, EDN1, EEF1DP5, EFCAB8, EFCC1, EFHC2, EFHD1, EFNA1, EFNA3, EFNA4, EFNA5, EFNB3, EFS, EGF, EHF, EIF1P6, EIF4E3, EIF4EBP3, ELAVL2,
ELF3, ELF5, ELMO3, ELOCP21, ELOVL4, ELOVL7, EMP1, EN1, EN2, ENAH, ENC1, ENHO, ENPP4, ENPP5, ENPP6, ENPP7P11, ENPP7P14, ENPP7P2, ENSAP2, ENTPD2, ENTPD8, ENTREP1, ENTREP2, ENTREP3, EOMES,
EPB41L2, EPB41L4B, EPCAM, EPHA1, EPHA10, EPHB1, EPHB3, EPHB4, EPHB6, EPHX1, EPM2A, EPN3, EPPK1, EPS8L2, ERAS, ERBB2, ERBB3, ERC1, ERC2, ERICH2, ERICH3, ERICH5, ERLEC1P1, ERV3-1, ERVFRD-3,
ERVMER34-1, ERVV-1, ERVV-2, ESPN, ESR1, ESRP1, ESRP2, ESX1, ESYT2, ESYT3, ETV3, ETV6, ETV7, EVA1C, EVPL, EXPH5, EYA2, EZR, F11R, F12, F2RL1, F8A3, FA2H, FAAP24, FAIM,
FAM131B, FAM149B1P1, FAM171B, FAM187B, FAM187B2P, FAM20C, FAM3D, FAM50B, FAM81A, FAM86B2, FAM86HP, FAM90A25P, FAM90A2P, FAM91A1, FAM91A3P, FARP1, FAT2, FAXC, FBL, FBLL1, FBN3, FBP2, FBXL14, FBXL16, FBXL6,
FBXO27, FBXO32, FCGBP, FCGR1A, FCGR1BP, FCMR, FCN3, FCRL6, FDPSP7, FDPSP8, FEM1AP2, FES, FFAR4, FGD2, FGD5P1, FGFBP1, FGFBP2, FGR, FHDC1, FIGLA, FILIP1, FJX1, FLAD1, FLNB, FLT3,
FNBP1, FNBP1L, FNDC1, FNDC10, FNTA, FOLR1, FOSL2, FOXC1, FOXD1, FOXD3, FOXD4L3, FOXF2, FOXI3, FOXN2, FOXN4, FOXQ1, FRAT2, FREM2, FRMD3, FRMPD2B, FRMPD3, FTH1P15, FTMT, FUT2, FUT3,
FUT7, FUT9, FXYD1, FXYD3, FXYD5, FXYD6, FXYD7, FZD7, FZD8, FZD9, GAB1, GABRA5, GABRB2, GABRP, GAD1, GADD45G, GALNT13, GALNT17, GALNT18, GALNT3, GALP, GALR3, GARIN1A, GARIN1B, GARIN2,
GARIN5A, GARNL3, GARRE1, GAS1, GAS2L1, GAS2L2, GAS2L3, GASK1A, GATAD2B, GATM, GBA3, GCLM, GCNT2, GCNT2P1, GCOM1, GDF1, GFRA3, GGN, GGT3P, GGT6, GGTA1P, GGTLC2, GGTLC4P, GIGYF1, GINS4,
GJB2, GJB6, GJC2, GJC3, GK5, GLIPR2, GLIS3, GLRA4, GLS, GLYATL1B, GLYATL1P1, GLYATL1P2, GLYATL1P4, GLYATL2, GNAL, GNB4, GOLGA2P10, GOLGA2P5, GOLGA2P7, GOLGA6L10, GOLGA6L3P, GOLGA6L9, GOLGA7, GOLGA7B, GOLGA8DP,
GOLGA8K, GPAT4, GPATCH1, GPC2, GPC4, GPIHBP1, GPNMB, GPR12, GPR137B, GPR143, GPR150, GPR156, GPR157, GPR161, GPR17, GPR27, GPR37, GPR55, GPR62, GPR75, GPR75-ASB3, GPRASP3, GPRIN2, GPSM2, GRAMD1A,
GRAMD2A, GRB7, GRHL1, GRHL2, GRHL3, GRID2IP, GRIN2A, GRIP1, GRK1, GRM2, GSC, GSC2, GSDMC, GSN, GTF2A1L, GTF2IRD2B, GTF2IRD2P1, GTF3C4, GTSE1, GUCY1A1, GUCY1B1, GYG1, GZMM, H2BW2, H3-3A,
H3P6, HAPLN3, HCFC1, HCG4P11, HCST, HDAC1P1, HDGF, HDGFP1, HDHD3, HEBP2, HECA, HELT, HENMT1, HERC6, HES1, HEY2, HGSNAT, HHATL, HHIPL2, HIP1R, HIPK4, HIVEP2, HMCN2, HMGB3, HMGCLL1,
HMGN2P21, HMOX1, HNRNPA1P59, HNRNPA3P12, HOMER2, HOMER3, HOOK1, HOOK2, HOOK3, HORMAD1, HOXC10, HOXC11, HOXC12, HOXC13, HOXC4, HOXD9, HPDL, HPGD, HR, HRCT1, HRK, HS6ST1, HS6ST2, HSBP1L1, HSFX1,
HSPA6, HSPB2, HSPD1P6, HTR6, HYLS1, ICOSLG, ID4, IDH2, IDI2, IER3, IER5L, IFFO2, IFIH1, IFNA20P, IFNA22P, IFNLR1, IFRD1, IGF1R, IGFBPL1, IGFL1, IGSF22, IGSF3, IGSF8, IGSF9, IKBKB,
IL12A, IL17D, IL17RB, IL17RD, IL1R2, IL20RA, IL22RA2, IL34, IL36G, ILDR1, ILF2, ILF3, IMPA2, IMPDH1P6, IMPG1, INHBB, INHCAP, INO80B-WBP1, INPP4A, INPP5E, INSC, INTS3, IQANK1, IQCJ-SCHIP1, IQGAP1,
IQGAP3, IRF2BP2, IRF5, IRF6, IRGC, IRX1, IRX2, IRX3, IRX4, IRX5, ISCA1P1, ISG20, ISG20L2, ISLR, ITGA9, ITGB6, ITGB8, ITIH4, ITPR2, ITPRID1, ITPRIPL2, JAKMIP1, JAKMIP3, JPH1, JPH2,
JPH3, JUP, KANK1, KANK4, KAT6A, KCNA2, KCNA5, KCNG2, KCNG3, KCNH8, KCNIP1, KCNIP3, KCNJ1, KCNJ4, KCNJ5, KCNK10, KCNK12, KCNK13, KCNQ1, KCNQ4, KCNQ5, KCNS1, KCNS3, KCNT1, KCTD1,
KCTD15, KDF1, KDM5B, KDR, KHDC3L, KIAA1549L, KIAA1671, KIF12, KIF1A, KIF23, KIF25, KIF26B, KIF5C, KIFC1, KIFC2, KIT, KLF11, KLF14, KLF4, KLF6, KLF7, KLHDC7B, KLHDC8A, KLHDC9, KLHL24,
KLHL2P1, KLHL38, KLK14, KLK3, KLK4, KLK5, KLK6, KLRG2, KMT2B, KMT2C, KRT14, KRT15, KRT16, KRT16P3, KRT16P6, KRT17, KRT18P20, KRT18P34, KRT19, KRT2, KRT23, KRT31, KRT32, KRT40, KRT41P,
KRT5, KRT6A, KRT6B, KRT7, KRT74, KRT75, KRT8, KRT80, KRT83, KRT84, KRT87P, KRT8P18, KRT8P38, KRT9, KRTAP5-1, KRTAP5-10, KRTAP5-2, KRTAP5-9, KRTCAP3, KRTDAP, KSR2, L3MBTL4, LAD1, LAG3, LALBA,
LAMA4, LAMB3, LAMC2, LAMP2, LAMP5, LAPTM4A, LARGE2, LBH, LCN1P1, LCN2, LCT, LDLR, LDLRAD3, LDLRAD4, LDOC1, LEFTY1, LEFTY2, LENEP, LGALS9B, LGALS9C, LGALSL, LGI2, LGI4, LGR6, LHPP,
LHX2, LHX4, LHX6, LIN9, LINGO1, LINGO3, LINGO4, LIPK, LITAF, LMAN1L, LMNA, LMNTD2, LMO1, LMO4, LMX1B, LPA, LPAL2, LPAR2, LPAR3, LPL, LRATD1, LRATD2, LRFN1, LRFN3, LRIT3,
LRP11, LRP3, LRRC10B, LRRC14B, LRRC26, LRRC37A6P, LRRC43, LRRC56, LRRC8B, LRRC8C, LRRIQ4, LRRN1, LRRN2, LSM14A, LSR, LTBP1, LURAP1L, LY6E, LYN, LYNX1, LYPD2, LYPD6, LYPD6B, LYZL4, MACC1,
MACROH2A2, MAFB, MAGEB4, MAL2, MALL, MAP10, MAP2, MAP3K10, MAP3K6, MAP3K9, MAP6, MAP7, MAPK15, MAPK4, MAPKAPK2, MAPT, MARCO, MARK2P9, MARVELD3, MATN4, MBOAT1, MBP, MCF2L, MCFD2P1, MCL1,
MCOLN3, MDFI, MEAK7, MED13L, MED15P1, MED15P6, MED15P7, MED22, MED29, MED30, MEIOC, MEIS3, MELTF, MEOX2, MESP1, MESP2, METTL4, MEX3A, MEX3C, MFAP3L, MFRP, MFSD6, MGAM2, MGAT4A, MGST3,
MICALL1, MID2, MKI67, MKX, MLIP, MLLT6, MLXIP, MMP20, MMP7, MOGAT2, MPC1, MPL, MPPED2, MPZL2, MRAS, MRGPRX3, MROH1, MROH6, MRPL15P1, MRPL35P2, MRPL42P4, MS4A4E, MSI1, MSMB, MST1R,
MSTO1, MSTO2P, MTBP, MTCL2, MTCO3P43, MTFR1, MTMR12, MTRF1LP2, MTURN, MTX1LP, MUC1, MUC15, MUC16, MUC20, MUC20P1, MUC5B, MUCL1, MUPP, MXRA5, MXRA5Y, MYBL1, MYBPC2, MYBPH, MYCL, MYEF2,
MYEOV, MYH14, MYH9, MYL12BP2, MYL6P1, MYLK2, MYO10, MYO5B, MYO5C, MYO6, MYO7B, MYOZ1, MYRFL, MYT1L, MYZAP, N4BP3, NAGK, NALF2, NANOGP7, NAPRT, NAV2, NBEAL2, NBPF12, NBPF14, NBPF19,
NBPF21P, NBPF26, NBPF8, NCAM1, NCK2, NCOA6, NCOA7, NCOR2, NDC80, NDUFS5P3, NEBL, NECTIN1, NECTIN4, NEFHP1, NEK2, NEK2P2, NEURL1B, NEUROG2, NEXMIF, NF1P10, NF1P4, NF1P6, NF1P7, NFAM1, NFE2L2,
NFIB, NFIX, NFKBID, NGB, NHLRC1, NHSL1, NIBAN2, NIFKP8, NIPAL1, NIPAL2, NIPSNAP3B, NKPD1, NKX1-2, NKX2-2, NKX2-3, NKX6-1, NKX6-3, NLRP6, NLRP9, NMBR, NMD3P1, NMNAT2, NMNAT3, NOL4, NONOP2,
NOS1AP, NOTCH1, NOTCH2, NOTCH2NLA, NOTCH3, NOXA1, NOXO1, NPAS4, NPBWR1, NPIPA5, NPIPB7, NPIPB8, NPNT, NPR3, NPTXR, NR1D2, NR2E1, NRADDP, NRAP, NRARP, NRCAM, NRG2, NRP1, NSD3, NSFP1,
NSUN7, NT5C1B, NTAN1P3, NTAQ1, NTF3, NTN1, NTRK2, NTSR2, NUDT11, NUF2, NUP210P3, NUTF2P2, NUTM2HP, NWD1, NXF5, NXN, NXPH4, OACYLP, OAT, OBP2A, OBP2B, OBSCN, OCA2, OCIAD2, OCLN,
OCM, OGDHL, OLFM2, OLFM4, OLFML2B, OLIG1, OLIG2, OLIG3, OOEP, OPN3, OPRK1, OR13C3, OR13E1P, OR14K1, OR2A20P, OR2A42, OR2A7, OR2AE1, OR2C1, OR2H2, OR2S1P, OR2S2, OR2T33, OR2W3, OR4A14P,
OR5AU1, OR6B2, OR6L1P, OR6L2P, OR7E108P, OR7E115P, OR7E121P, OR7E14P, OR7E22P, OR7E29P, OR7E43P, OR7E7P, OR7E91P, OR8T1P, OSBPL5, OTOP1, OTUD7B, OTX1, OVOL1, OVOL2, OVOL3, OXCT2, OXGR1, OXR1, P2RX2,
P2RY11, P2RY2, PABPC1, PABPC1P8, PACSIN1, PAIP2B, PAK4, PALD1, PALLD, PALM2AKAP2, PANX2, PAPOLG, PAQR6, PATJ, PAX1, PAX6, PBX1, PCBP1, PCBP3, PCDH8, PCDHA1, PCDHA11, PCDHA2, PCDHA3, PCDHAC1,
PCDHB10, PCDHB14, PCDHB15, PCDHB16, PCDHB17P, PCDHB2, PCDHB4, PCDHB8, PCDHB9, PCDHGA3, PCDHGA4, PCDHGB1, PCDHGB3, PCDHGB9P, PCDHGC3, PCNX2, PDCD5, PDCL3P1, PDCL3P5, PDE10A, PDE4B, PDE7A, PDGFB, PDLIM1P4, PDP1,
PDX1, PDXK, PDZD2, PDZD4, PDZK1IP1, PDZRN3, PEA15, PEAK1, PEG3, PELI1, PEPD, PER3, PERM1, PERP, PEX13, PFN1P3, PFN1P6, PGBD5, PGLYRP4, PGM2, PHB1P4, PHF2, PHF20L1, PHF24, PHLPP1,
PI15, PIANP, PIF1, PIK3CB, PIK3IP1, PIK3R3, PIK3R5, PILRA, PILRB, PIP5KL1, PITPNM3, PITX2, PKD1P5, PKHD1, PKP1, PKP3, PLAAT1, PLB1, PLCE1, PLCH1, PLEC, PLEKHA6, PLEKHA7, PLEKHF1, PLEKHG1,
PLEKHG3, PLEKHG4B, PLEKHG6, PLEKHO1, PLEKHS1, PLGLB2, PLIN1, PLPP2, PLPPR3, PLS1, PLSCR1, PLSCR2, PLSCR4, PLXDC2, PLXNB1, PLXNB3, PM20D2, PMEPA1, PML, PNLDC1, PNMA6B, PNO1, PNPLA2, PODXL, POGK,
POGZ, POLR3GP1, POM121L1P, POM121L2, POM121L9P, POU3F3, POU4F1, POU4F3, POU5F1P6, POU6F1, PPAN-P2RY11, PPARA, PPARGC1B, PPFIBP2, PPL, PPM1B, PPP1R14A, PPP1R14C, PPP1R1A, PPP1R1B, PPP2R3A, PPP4R3B, PRDM12, PRDM13, PRICKLE1,
PRIMA1, PRKAG3, PRKCD, PRKD3, PRLR, PROK1, PROKR2, PROM1, PROM2, PRPF3, PRPH, PRR11, PRR15, PRR15L, PRR36, PRR5-ARHGAP8, PRRC2B, PRRG4, PRRX2, PRSS16, PRSS22, PRSS27, PRSS33, PRSS45P, PRSS46P,
PRSS50, PRSS8, PRX, PSD2, PSMA8, PSMC4, PSME4, PSORS1C1, PSORS1C2, PTBP3, PTCH1, PTCHD1, PTGER1, PTGES, PTGFRN, PTH2R, PTK7, PTPA, PTPN20, PTPN20CP, PTPN3, PTPRF, PTPRK, PWWP2B, PXDN,
PXK, QPCT, QRFP, QRICH2, RAB11FIP1, RAB14, RAB15, RAB25, RAB2A, RAB31, RAB3D, RAB3IP, RAB40B, RAB9B, RABGAP1, RACGAP1, RAD21, RADIL, RAET1L, RALGDS, RALGPS1, RANBP17, RAP2CP1, RAPGEF5, RARG,
RARRES1, RARRES2P1, RASA2, RASAL1, RASAL2, RASAL3, RASD2, RASEF, RASGEF1C, RASL11B, RASSF6, RASSF7, RASSF9, RB1CC1, RBAK-RBAKDN, RBBP8NL, RBM42, RBM47, RCAN1, RCAN2, RCAN3, RDH10, REC114, REL, RENBP,
REPS1, RETREG1, REV3L, RFPL3S, RGCC, RGMA, RGR, RGS10, RGS11, RGS6, RGS9BP, RHBDF2, RHCG, RHEBL1, RHOJ, RHOV, RHPN2, RIGI, RIMS2, RIMS3, RIMS4, RIPK4, RIPPLY3, RIT1, RLBP1,
RLN2, RNASE10, RND3, RNF112, RNF115, RNF13, RNF130, RNF139, RNF152, RNF186, RNF223, RNF224, RNF44, RNF7P1, ROCK1P1, ROPN1, ROPN1B, RORA, RORC, RPE65, RPL12P25, RPL12P4, RPL23AP31, RPL23AP67, RPL23AP81,
RPL34P22, RPL34P34, RPL37P3, RPL39P40, RPL5P14, RPL7P39, RPL8, RPP25, RPRML, RPS12P18, RPS12P26, RPS12P31, RPS15AP9, RPS16, RPS21P1, RPS26P49, RPS6KA2, RPS6P8, RPS9P1, RPSAP65, RRAGD, RRH, RSPO1, RSPO2, RTKN,
RTN4, RTN4R, RTN4RL1, RTN4RL2, RUNX1, RUNX3, RWDD4P1, RYR1, S100A11, S100A2, S100A3, S100A9, SAA1, SAA2, SAA2-SAA4, SACK1B, SACK1D, SACK1F, SACK1H, SALL4P6, SAMD12, SAMD4B, SANBR, SAP25, SAPCD2,
SASH1, SAT1, SBF2, SBK1, SBSN, SCD5, SCGB1D2, SCGB2A1, SCN1B, SCN5A, SCNN1A, SCNN1B, SCNN1G, SCRIB, SCT, SCX, SDC1, SDC2, SDHAP2, SDHC, SDK1, SDR42E1, SECTM1, SELENOM, SEMA3E,
SEMA4A, SEMA4B, SEMA4C, SEMA5B, SEMA6C, SEMA7A, SEPTIN3, SERAC1, SERINC2, SERPINA12, SERPINA3, SERTAD2, SERTAD4, SETP3, SFMBT1, SFN, SFRP1, SFT2D2, SFTPD, SGK3, SH2D7, SH3BP2, SH3BP5, SH3GL1P3, SH3PXD2B,
SH3RF3, SH3YL1, SHANK2, SHANK3, SHC2, SHKBP1, SIGIRR, SIGLEC16, SIK1, SIM2, SINHCAFP1, SINHCAFP2, SIPA1L2, SIPA1L3, SIRT2, SIX2, SLAMF8, SLC10A4, SLC12A1, SLC12A8, SLC15A2, SLC16A11, SLC16A8, SLC1A4, SLC20A2,
SLC22A13, SLC22A14, SLC22A20P, SLC24A3, SLC25A1P3, SLC25A1P5, SLC25A36, SLC25A6P4, SLC26A2, SLC26A7, SLC26A9, SLC28A1, SLC28A3, SLC2A11, SLC2A12, SLC2A6, SLC30A8, SLC34A1, SLC34A2, SLC34A3, SLC35A3, SLC35D3, SLC35D4, SLC35F3, SLC37A1,
SLC38A1, SLC39A12, SLC41A2, SLC41A3, SLC43A3, SLC44A2, SLC44A3, SLC45A4, SLC46A2, SLC46A3, SLC4A3, SLC52A1, SLC52A3, SLC5A1, SLC5A11, SLC66A1LP, SLC66A2, SLC6A11, SLC6A15, SLC6A17, SLC6A7, SLC6A9, SLC71A2, SLC7A10, SLC7A5,
SLC7A5P1, SLC7A9, SLC8A2, SLC9A9, SLCO3A1, SLFN11, SLFN13, SLPI, SLURP1, SMAGP, SMARCE1P2, SMARCE1P3, SMC1B, SMC5, SMCO4, SMG7, SMIM17, SMIM22, SMIM43, SMOC2, SMPDL3B, SMPX, SMYD1, SNAP91, SNN,
SNRPCP3, SNTG2, SOCS5, SOCS5P2, SORCS2, SORT1, SOSTDC1, SOWAHB, SOWAHC, SOX11, SOX21, SOX30, SOX8, SP6, SP9, SPATA12, SPATA31D5P, SPATC1, SPDYE17, SPEG, SPEM1, SPIN1, SPINT1, SPINT2, SPMAP2,
SPMIP9, SPPL3, SPRY3, SPSB4, SPTAN1, SPTBN5, SPX, SQSTM1, SRCIN1, SRD5A2, SRP72P1, SRP9P1, SRRM3, SRSF9P1, ST14, ST6GALNAC5, STAB2, STAC, STAG3L5P, STAP2, STEAP3, STIM1, STK10, STON1, STON1-GTF2A1L,
STON2, STOX1, STOX2, STPG3, STRCP1, STRN, STUM, SUN1, SUN2, SUPT5H, SURF6, SUSD3, SUSD4, SUSD6, SVIL, SVIL2P, SVOPL, SWAP70, SYBU, SYCE1, SYCP2, SYK, SYN2, SYNE2, SYNE4,
SYNM, SYT12, SYT15, SYT17, SYT7, SYTL3, TAB2, TACR1, TACSTD2, TAF4B, TAFA4, TAGAP, TAGLN2, TAGLN2P1, TAL2, TAS1R3, TAS2R1, TBC1D1, TBC1D30, TBC1D31, TBC1D3K, TBC1D3P1, TBC1D3P7, TBC1D8, TBCB,
TBX1, TBX18, TBX19, TBX20, TBXT, TC2N, TCF15, TCF7L1, TCP10L, TDRD6, TDRKH, TECTA, TEF, TEKT5, TENT5B, TESMIN, TET1P1, TET3, TEX15, TEX36, TFAP2B, TFAP2C, TFCP2L1, TFDP3, TGFA,
TGFB2, THEM4, THEM5, THEM6, THEMIS2, THNSL2, THPO, TIA1, TIAM1, TIGD5, TINCR, TJP2, TJP3, TLE1, TLE1P1, TLE2, TLNRD1, TLR1, TLR2, TLR5, TLR6, TLR9, TLX1, TLX2, TLX3,
TM4SF1, TM4SF18, TM4SF4, TMBIM7P, TMC1, TMC4, TMCC2, TMCC3, TMCO4, TMEM121B, TMEM123, TMEM125, TMEM132E, TMEM178B, TMEM184A, TMEM190, TMEM200C, TMEM210, TMEM254, TMEM265, TMEM270, TMEM38A, TMEM54, TMEM61, TMEM63A,
TMEM63C, TMEM65, TMEM79, TMEM86A, TMEM8B, TMOD2, TMPRSS13, TMPRSS2, TMPRSS3, TMSB15A, TMSB15B, TMTC2, TNF, TNFRSF18, TNFRSF21, TNFSF10, TNFSF11, TNFSF13, TNK1, TNN, TNNT2, TOP3BP1, TOR1AIP1, TOR3A, TOX,
TOX2, TP53BP2, TPBGL, TPM1, TPRA1, TPRN, TRAF3IP2, TRARG1, TREX1, TREX2, TRIL, TRIM2, TRIM29, TRIM43, TRIM58, TRIM59, TRIM74, TRIP4, TRPC3, TRPS1, TRPV5, TRPV6, TSLIG3C, TSNARE1, TSPAN15,
TSPAN18, TSPAN2, TSSK1A, TSSK5P, TSTD1, TTC21A, TTC39A, TTC9, TTC9B, TTF2, TTLL10, TTLL2, TTLL7, TTYH1, TUBA1A, TUBB8, TUBB8B, TUBBP5, TUFT1, TULP2, TUSC1, TUT7, TXNRD3, UBA2, UBALD2,
UBASH3B, UBE2C, UBE2E2, UBE2Q2, UBE2Q2P12, UBE2Q2P2, UBE2Q2P6, UBE2SP2, UBL4B, UBQLN4, UBQLN4P1, UBTD2, UCK2, UGT8, ULBP1, ULK2, UMODL1, UNC93B2, UNC93B5, UNC93B6, UNGP3, UPK3BP1, URI1, UROC1, USF2,
USP26, USP34, USP43, USP54, UST, UTP23, VANGL1, VANGL2, VASH2, VAT1L, VAV3, VAX2, VDR, VGLL1, VGLL4, VIPR1, VMO1, VN1R17P, VN1R5, VN1R83P, VN1R85P, VPREB3, VPS28, VPS37B, VSIG10,
VSIG8, VSNL1, VSTM2L, VSTM5, VTCN1, VWA3A, VWA5B2, WDR88, WDR93, WEE1, WEE2, WFIKKN1, WIF1, WIPI1, WNK2, WNT5B, WNT6, WNT7B, WNT9A, WSCD2, WT1, WWC1, WWTR1, XG, XKRX,
XPO1, XRN1, XYLT1, YBX2, YEATS2, YES1, YPEL1, YPEL2, YWHAZ, YY1AP1, ZAP70, ZAR1, ZBED1P1, ZBED3, ZBTB18, ZBTB41, ZBTB44, ZBTB45P1, ZBTB45P2, ZBTB47, ZCCHC18, ZDHHC11, ZDHHC12, ZDHHC13, ZDHHC23,
ZFAND5, ZFHX4, ZFP2, ZFP28, ZFP3, ZFP30, ZFP36, ZFP57, ZFP82, ZHX1, ZIC1, ZIC2, ZIC4, ZIC5, ZIM2, ZMAT1, ZMIZ1, ZMYND15, ZNF117, ZNF135, ZNF137P, ZNF146, ZNF165, ZNF177, ZNF181,
ZNF209P, ZNF217, ZNF250, ZNF251, ZNF260, ZNF30, ZNF354A, ZNF354C, ZNF358, ZNF382, ZNF383, ZNF391, ZNF415, ZNF418, ZNF439, ZNF440, ZNF443, ZNF454, ZNF461, ZNF469, ZNF492, ZNF501, ZNF502, ZNF507, ZNF511-PRAP1,
ZNF527, ZNF529, ZNF532, ZNF534, ZNF536, ZNF560, ZNF565, ZNF566, ZNF567, ZNF568, ZNF569, ZNF570, ZNF571, ZNF573, ZNF585A, ZNF585B, ZNF599, ZNF607, ZNF610, ZNF623, ZNF625, ZNF625-ZNF20, ZNF667, ZNF677, ZNF680P1,
ZNF681, ZNF682, ZNF69, ZNF695, ZNF696, ZNF702P, ZNF703, ZNF704, ZNF706, ZNF707, ZNF726, ZNF728, ZNF729, ZNF730, ZNF732, ZNF737, ZNF750, ZNF763, ZNF780A, ZNF780B, ZNF790, ZNF792, ZNF793, ZNF807P, ZNF826P,
ZNF829, ZNF833P, ZNF844, ZNF849P, ZNF862, ZNF878, ZNF879, ZNF880, ZNF883, ZNF93, ZNF98, ZRANB1, ZSCAN1, ZSCAN12P1, ZSCAN18, ZSCAN31, ZSWIM2, ZSWIM4
